Mitotic DNA Damage Checkpoint Signaling (GO:0044773)
Homo sapiens, Enrichr library GO Biological Process 2026

Set type: genes annotated to a Gene Ontology biological process
Resource: http://www.geneontology.org/

Genes (62):
RPA2, MDC1, CDK5RAP3, TIPIN, NBN, UIMC1, BRCA1, SDE2, CDK1, RAD9B, BLM, PRKDC, EME1, CHEK1, MRNIP, ATM, TAOK2, TRIM39, ATF2, TICRR, CDKN1A, BRCC3, STK33, CDC7, TIMELESS,
CLSPN, HUS1B, FOXN3, DGKZ, TAOK3, DONSON, PLK1, TAOK1, ABRAXAS1, NEK11, NOP53, RFWD3, CDK2, MRE11, TOPBP1, WAC, RPS27L, CCND1, DTL, EME2, BABAM1, BABAM2, TP53, FZR1, RAD17,
CHEK2, CDC14B, FANCD2, DBF4, MUS81, BRSK1, HUS1, RAD9A, MUC1, TRIAP1, FBXO31, RINT1
